Organism: Homo sapiens
Source: miEAA, miRPathDB GO Biological process mature

microRNAs (3):
hsa-miR-335-5p, hsa-miR-27a-3p, hsa-miR-106a-5p

microRNA set: intestinal lipid absorption
